# combined pituitary hormone deficiencies, genetic form

Organism: Homo sapiens
Source: GenCC gene-disease validity submissions

Genes (8):
- FOXA2 (forkhead box A2): moderate (autosomal dominant, ClinGen) PMID:28973288 PMID:29329447; supportive (autosomal dominant, Orphanet) PMID:30414530
- GLI2 (GLI family zinc finger 2): supportive (autosomal dominant, Orphanet) PMID:20685856
- HESX1 (HESX homeobox 1): supportive (autosomal dominant, Orphanet) PMID:14561704; strong (autosomal dominant, G2P) PMID:14561704 PMID:26111865
- LHX4 (LIM homeobox 4): supportive (autosomal dominant, Orphanet) PMID:25871839
- OTX2 (orthodenticle homeobox 2): supportive (autosomal dominant, Orphanet) PMID:18728160
- POU1F1 (POU class 1 homeobox 1): supportive (autosomal dominant, Orphanet) PMID:15670191
- PROP1 (PROP paired-like homeobox 1): supportive (autosomal dominant, Orphanet) PMID:9462743
- TCF7L1 (transcription factor 7 like 1): limited (autosomal dominant, PanelApp Australia) PMID:26764381

Identifier: MONDO:0013099
